KRBOX4 (Homo sapiens): relations recorded in curated interaction databases

KRBOX4 interacts with ASXL2 (IntAct/BioGRID) [PMID 26496610]; C8orf33 (IntAct/BioGRID) [PMID 26496610]; CASP6 (IntAct) [PMID 32814053]; CCNQ (IntAct/BioGRID) [PMID 26496610]; CUL3 (BioGRID) [PMID 35563538]; GADD45GIP1 (IntAct/BioGRID) [PMID 26496610]; GARRE1 (IntAct/BioGRID) [PMID 26496610]; HLA-A (IntAct) [PMID 32814053]; KAT5 (IntAct) [PMID 32814053]; KAT6A (BioGRID) [PMID 26496610]; LMO1 (IntAct/BioGRID) [PMID 32296183]; LMO3 (IntAct/BioGRID) [PMID 32296183, 32814053]; NDUFS3 (IntAct) [PMID 32814053]; PRKAB2 (IntAct/BioGRID) [PMID 32296183]; PRPF40A (IntAct) [PMID 32814053]; SETDB1 (IntAct) [PMID 32814053]; SLC25A1 (IntAct/BioGRID) [PMID 26496610]; SLC25A11 (IntAct/BioGRID) [PMID 26496610]; SLC25A22 (IntAct/BioGRID) [PMID 26496610]; SLC35F6 (IntAct/BioGRID) [PMID 26496610]; SLC43A3 (IntAct/BioGRID) [PMID 26496610]; STX3 (IntAct/BioGRID) [PMID 26496610]; TMEM126A (IntAct/BioGRID) [PMID 26496610]; TRIM28 (IntAct/BioGRID) [PMID 26496610, 33961781]; TTC3 (IntAct/BioGRID) [PMID 26496610].
KRBOX4 interacts with XPO5 (IntAct/BioGRID) [PMID 26496610]; YWHAG (IntAct) [PMID 32814053].